SH3 1
Saccharomyces cerevisiae, YeastEnrichr library Pfam Domains 2019

Set type: genes whose proteins contain a domain or belong to a family

Genes (21):
ABP1, BBC1, BEM1, BOI1, BOI2, BUD14, BZZ1, CDC25, FUS1, HSE1, LSB1, LSB3, MYO3, MYO5, NBP2, PEX13, PIN3, RVS167, SHO1, SLA1, YSC84
